PMC1838573 F1
Homo sapiens, Enrichr library PFOCR Pathways 2023

Study: PMC1838573
Set type: genes read from a pathway figure of a published paper
Resource: https://pfocr.wikipathways.org/

Genes (9):
- BAD (BCL2 associated agonist of cell death)
- BAX (BCL2 associated X, apoptosis regulator)
- BID (BH3 interacting domain death agonist)
- FADD (Fas associated via death domain)
- FAS (Fas cell surface death receptor)
- TNF (tumor necrosis factor)
- TRADD (TNFRSF1A associated via death domain)
- TRAF1 (TNF receptor associated factor 1)
- TRAF2 (TNF receptor associated factor 2)
